# follicle-stimulating hormone activity

Organism: Mus musculus
Source: Gene Ontology annotations
Aspect: molecular function
Evidence codes: IEA electronic annotation; ISO sequence orthology; ISS sequence or structural similarity

The action characteristic of follicle-stimulating hormone (FSH), a gonadotrophic glycoprotein hormone secreted, in mammals, by the anterior pituitary gland. Upon receptor binding, FSH stimulates growth of Graafian follicles in the ovaries in females, and stimulates the epithelium of the seminiferous tubules to increase spermatogenesis.

Genes annotated directly (2):
- Fshb (follicle stimulating hormone beta): contributes to, ISO | enables, ISS; IEA; ISO
- Cga (glycoprotein hormones, alpha subunit): contributes to, ISO | enables, ISS; IEA; ISO

Identifier: GO:0016913
Synonyms: follicle stimulating hormone activity; follitropin activity; FSH activity
Parent terms: is a hormone activity
